positive regulation of T cell mediated cytotoxicity (GO:0001916)
Homo sapiens, miEAA, GO Annotations indirect mature

microRNAs (555):
hsa-let-7b-5p, hsa-let-7c-5p, hsa-let-7e-5p, hsa-let-7f-2-3p, hsa-miR-1-3p, hsa-miR-101-3p, hsa-miR-103a-2-5p, hsa-miR-103b, hsa-miR-106b-5p, hsa-miR-10a-5p, hsa-miR-10b-3p, hsa-miR-10b-5p, hsa-miR-1182, hsa-miR-1185-1-3p, hsa-miR-1185-2-3p, hsa-miR-1193, hsa-miR-122-5p, hsa-miR-1224-5p, hsa-miR-1228-3p, hsa-miR-1234-3p, hsa-miR-124-3p, hsa-miR-124-5p, hsa-miR-1247-3p, hsa-miR-1249-5p, hsa-miR-1250-3p,
hsa-miR-1253, hsa-miR-1257, hsa-miR-125a-3p, hsa-miR-1268a, hsa-miR-1268b, hsa-miR-1273h-5p, hsa-miR-1278, hsa-miR-128-3p, hsa-miR-129-1-3p, hsa-miR-129-2-3p, hsa-miR-129-5p, hsa-miR-1297, hsa-miR-1299, hsa-miR-1301-3p, hsa-miR-1304-3p, hsa-miR-1304-5p, hsa-miR-1306-5p, hsa-miR-130a-3p, hsa-miR-130b-3p, hsa-miR-139-3p, hsa-miR-140-3p, hsa-miR-141-5p, hsa-miR-143-5p, hsa-miR-1468-3p, hsa-miR-146a-5p,
hsa-miR-148a-3p, hsa-miR-148a-5p, hsa-miR-148b-3p, hsa-miR-149-3p, hsa-miR-150-5p, hsa-miR-152-3p, hsa-miR-152-5p, hsa-miR-153-3p, hsa-miR-153-5p, hsa-miR-155-5p, hsa-miR-1587, hsa-miR-15b-5p, hsa-miR-16-5p, hsa-miR-17-5p, hsa-miR-182-5p, hsa-miR-1827, hsa-miR-183-5p, hsa-miR-186-3p, hsa-miR-188-5p, hsa-miR-1910-3p, hsa-miR-1915-3p, hsa-miR-192-3p, hsa-miR-192-5p, hsa-miR-193b-3p, hsa-miR-197-3p,
hsa-miR-1976, hsa-miR-199a-3p, hsa-miR-199b-3p, hsa-miR-200a-3p, hsa-miR-200b-3p, hsa-miR-200c-3p, hsa-miR-204-3p, hsa-miR-204-5p, hsa-miR-20a-5p, hsa-miR-20b-3p, hsa-miR-20b-5p, hsa-miR-21-5p, hsa-miR-211-5p, hsa-miR-2110, hsa-miR-2114-5p, hsa-miR-214-3p, hsa-miR-214-5p, hsa-miR-215-5p, hsa-miR-216a-3p, hsa-miR-216a-5p, hsa-miR-216b-3p, hsa-miR-218-5p, hsa-miR-219b-5p, hsa-miR-22-5p, hsa-miR-222-5p,
hsa-miR-2392, hsa-miR-24-3p, hsa-miR-2467-3p, hsa-miR-2682-5p, hsa-miR-26a-1-3p, hsa-miR-26a-2-3p, hsa-miR-26a-5p, hsa-miR-26b-5p, hsa-miR-27a-3p, hsa-miR-27a-5p, hsa-miR-27b-3p, hsa-miR-296-3p, hsa-miR-29a-3p, hsa-miR-29b-3p, hsa-miR-29c-3p, hsa-miR-301a-3p, hsa-miR-301b-3p, hsa-miR-302a-3p, hsa-miR-302b-3p, hsa-miR-302c-3p, hsa-miR-302d-3p, hsa-miR-302e, hsa-miR-3074-5p, hsa-miR-30a-3p, hsa-miR-30a-5p,
hsa-miR-30b-3p, hsa-miR-30d-3p, hsa-miR-30e-3p, hsa-miR-31-5p, hsa-miR-3120-3p, hsa-miR-3129-5p, hsa-miR-3135b, hsa-miR-3144-5p, hsa-miR-3145-5p, hsa-miR-3147, hsa-miR-3148, hsa-miR-3151-3p, hsa-miR-3151-5p, hsa-miR-3160-3p, hsa-miR-3163, hsa-miR-3175, hsa-miR-3178, hsa-miR-3183, hsa-miR-3191-3p, hsa-miR-3191-5p, hsa-miR-3192-3p, hsa-miR-3192-5p, hsa-miR-323b-3p, hsa-miR-324-3p, hsa-miR-326,
hsa-miR-329-3p, hsa-miR-330-5p, hsa-miR-335-3p, hsa-miR-335-5p, hsa-miR-339-5p, hsa-miR-33a-5p, hsa-miR-33b-5p, hsa-miR-34a-3p, hsa-miR-34a-5p, hsa-miR-34b-5p, hsa-miR-34c-5p, hsa-miR-3612, hsa-miR-3613-3p, hsa-miR-3614-3p, hsa-miR-3617-3p, hsa-miR-3619-5p, hsa-miR-362-3p, hsa-miR-3620-3p, hsa-miR-3620-5p, hsa-miR-3622a-3p, hsa-miR-3622b-3p, hsa-miR-3622b-5p, hsa-miR-3652, hsa-miR-3660, hsa-miR-3666,
hsa-miR-3672, hsa-miR-3674, hsa-miR-3680-3p, hsa-miR-3681-3p, hsa-miR-3689a-3p, hsa-miR-3689b-3p, hsa-miR-3689c, hsa-miR-3691-3p, hsa-miR-3692-3p, hsa-miR-3714, hsa-miR-372-3p, hsa-miR-373-3p, hsa-miR-377-3p, hsa-miR-377-5p, hsa-miR-378a-5p, hsa-miR-381-3p, hsa-miR-382-3p, hsa-miR-383-3p, hsa-miR-383-5p, hsa-miR-3910, hsa-miR-3915, hsa-miR-3922-5p, hsa-miR-3928-3p, hsa-miR-3929, hsa-miR-3934-5p,
hsa-miR-3938, hsa-miR-3941, hsa-miR-3942-3p, hsa-miR-3977, hsa-miR-3978, hsa-miR-410-3p, hsa-miR-411-5p, hsa-miR-423-3p, hsa-miR-425-3p, hsa-miR-4257, hsa-miR-4276, hsa-miR-4284, hsa-miR-4291, hsa-miR-4293, hsa-miR-4295, hsa-miR-4302, hsa-miR-4310, hsa-miR-4314, hsa-miR-4320, hsa-miR-4327, hsa-miR-433-3p, hsa-miR-4423-5p, hsa-miR-4425, hsa-miR-4430, hsa-miR-4433a-3p,
hsa-miR-4438, hsa-miR-4447, hsa-miR-4465, hsa-miR-4468, hsa-miR-4472, hsa-miR-4477b, hsa-miR-4478, hsa-miR-448, hsa-miR-4480, hsa-miR-4482-3p, hsa-miR-4487, hsa-miR-4492, hsa-miR-4493, hsa-miR-4496, hsa-miR-4498, hsa-miR-449a, hsa-miR-449b-5p, hsa-miR-449c-5p, hsa-miR-4505, hsa-miR-450a-2-3p, hsa-miR-450b-3p, hsa-miR-450b-5p, hsa-miR-4510, hsa-miR-4511, hsa-miR-4517,
hsa-miR-4524a-3p, hsa-miR-4524b-3p, hsa-miR-4526, hsa-miR-4534, hsa-miR-4537, hsa-miR-454-3p, hsa-miR-455-3p, hsa-miR-4646-5p, hsa-miR-4649-3p, hsa-miR-4652-5p, hsa-miR-4656, hsa-miR-4660, hsa-miR-4670-3p, hsa-miR-4675, hsa-miR-4684-5p, hsa-miR-4689, hsa-miR-4697-3p, hsa-miR-4705, hsa-miR-4707-3p, hsa-miR-4716-5p, hsa-miR-4722-5p, hsa-miR-4723-3p, hsa-miR-4726-3p, hsa-miR-4728-5p, hsa-miR-4731-3p,
hsa-miR-4732-5p, hsa-miR-4738-3p, hsa-miR-4741, hsa-miR-4743-5p, hsa-miR-4755-5p, hsa-miR-4756-3p, hsa-miR-4764-5p, hsa-miR-4768-3p, hsa-miR-4768-5p, hsa-miR-4772-3p, hsa-miR-4772-5p, hsa-miR-4776-3p, hsa-miR-4777-3p, hsa-miR-4780, hsa-miR-4781-3p, hsa-miR-4786-5p, hsa-miR-4787-3p, hsa-miR-4789-5p, hsa-miR-4793-3p, hsa-miR-4799-5p, hsa-miR-4801, hsa-miR-484, hsa-miR-485-5p, hsa-miR-490-3p, hsa-miR-491-5p,
hsa-miR-495-5p, hsa-miR-5001-5p, hsa-miR-5006-3p, hsa-miR-500b-3p, hsa-miR-502-5p, hsa-miR-504-3p, hsa-miR-5047, hsa-miR-506-3p, hsa-miR-507, hsa-miR-5088-5p, hsa-miR-5089-5p, hsa-miR-509-3p, hsa-miR-510-5p, hsa-miR-512-5p, hsa-miR-514a-5p, hsa-miR-517-5p, hsa-miR-5186, hsa-miR-518c-5p, hsa-miR-518d-5p, hsa-miR-518e-5p, hsa-miR-518f-5p, hsa-miR-519a-5p, hsa-miR-519b-5p, hsa-miR-519c-5p, hsa-miR-519d-3p,
hsa-miR-520a-3p, hsa-miR-520b-3p, hsa-miR-520c-3p, hsa-miR-520c-5p, hsa-miR-520d-3p, hsa-miR-520e-3p, hsa-miR-520f-3p, hsa-miR-520g-3p, hsa-miR-520g-5p, hsa-miR-520h, hsa-miR-522-5p, hsa-miR-523-5p, hsa-miR-526a-5p, hsa-miR-526b-5p, hsa-miR-541-3p, hsa-miR-542-5p, hsa-miR-543, hsa-miR-544b, hsa-miR-548ac, hsa-miR-548ae-3p, hsa-miR-548ah-3p, hsa-miR-548aj-3p, hsa-miR-548am-3p, hsa-miR-548ao-5p, hsa-miR-548aq-3p,
hsa-miR-548av-5p, hsa-miR-548ax, hsa-miR-548bb-3p, hsa-miR-548c-3p, hsa-miR-548d-3p, hsa-miR-548h-3p, hsa-miR-548j-3p, hsa-miR-548k, hsa-miR-548n, hsa-miR-548p, hsa-miR-548x-3p, hsa-miR-548z, hsa-miR-556-5p, hsa-miR-557, hsa-miR-558, hsa-miR-5582-3p, hsa-miR-5582-5p, hsa-miR-5583-3p, hsa-miR-5584-3p, hsa-miR-5584-5p, hsa-miR-5588-3p, hsa-miR-5682, hsa-miR-5684, hsa-miR-5690, hsa-miR-5692a,
hsa-miR-5692b, hsa-miR-5692c, hsa-miR-5694, hsa-miR-5695, hsa-miR-5696, hsa-miR-5702, hsa-miR-5787, hsa-miR-579-3p, hsa-miR-580-3p, hsa-miR-582-5p, hsa-miR-590-3p, hsa-miR-593-3p, hsa-miR-600, hsa-miR-603, hsa-miR-605-3p, hsa-miR-6086, hsa-miR-6089, hsa-miR-610, hsa-miR-6124, hsa-miR-6126, hsa-miR-6127, hsa-miR-6128, hsa-miR-6129, hsa-miR-6130, hsa-miR-6133,
hsa-miR-615-3p, hsa-miR-619-5p, hsa-miR-623, hsa-miR-626, hsa-miR-627-3p, hsa-miR-627-5p, hsa-miR-628-5p, hsa-miR-636, hsa-miR-640, hsa-miR-647, hsa-miR-6499-3p, hsa-miR-6499-5p, hsa-miR-650, hsa-miR-6501-3p, hsa-miR-6501-5p, hsa-miR-6504-3p, hsa-miR-6506-5p, hsa-miR-6510-5p, hsa-miR-6511a-3p, hsa-miR-6511a-5p, hsa-miR-6511b-3p, hsa-miR-6513-3p, hsa-miR-6513-5p, hsa-miR-6514-3p, hsa-miR-6516-5p,
hsa-miR-654-5p, hsa-miR-664b-3p, hsa-miR-665, hsa-miR-668-5p, hsa-miR-6720-3p, hsa-miR-6728-5p, hsa-miR-6731-3p, hsa-miR-6733-3p, hsa-miR-6736-3p, hsa-miR-6742-5p, hsa-miR-6746-5p, hsa-miR-6750-5p, hsa-miR-6756-5p, hsa-miR-6757-5p, hsa-miR-6764-3p, hsa-miR-6764-5p, hsa-miR-6765-3p, hsa-miR-6766-5p, hsa-miR-6768-5p, hsa-miR-6769b-3p, hsa-miR-6770-5p, hsa-miR-6771-5p, hsa-miR-6773-3p, hsa-miR-6777-5p, hsa-miR-6778-3p,
hsa-miR-6779-5p, hsa-miR-6780a-5p, hsa-miR-6780b-3p, hsa-miR-6785-5p, hsa-miR-6787-3p, hsa-miR-6790-3p, hsa-miR-6793-3p, hsa-miR-6796-5p, hsa-miR-6797-5p, hsa-miR-6798-5p, hsa-miR-6799-5p, hsa-miR-6800-3p, hsa-miR-6805-5p, hsa-miR-6807-5p, hsa-miR-6808-5p, hsa-miR-6809-3p, hsa-miR-6810-5p, hsa-miR-6811-3p, hsa-miR-6815-3p, hsa-miR-6817-3p, hsa-miR-6818-3p, hsa-miR-6821-3p, hsa-miR-6821-5p, hsa-miR-6822-5p, hsa-miR-6823-5p,
hsa-miR-6824-3p, hsa-miR-6825-5p, hsa-miR-6829-5p, hsa-miR-6832-3p, hsa-miR-6832-5p, hsa-miR-6833-3p, hsa-miR-6840-3p, hsa-miR-6842-3p, hsa-miR-6843-3p, hsa-miR-6845-3p, hsa-miR-6846-5p, hsa-miR-6847-3p, hsa-miR-6847-5p, hsa-miR-6848-3p, hsa-miR-6848-5p, hsa-miR-6849-3p, hsa-miR-6854-5p, hsa-miR-6856-3p, hsa-miR-6857-5p, hsa-miR-6858-5p, hsa-miR-6864-3p, hsa-miR-6866-3p, hsa-miR-6866-5p, hsa-miR-6871-3p, hsa-miR-6871-5p,
hsa-miR-6873-3p, hsa-miR-6875-3p, hsa-miR-6876-3p, hsa-miR-6878-3p, hsa-miR-6879-3p, hsa-miR-6883-5p, hsa-miR-6884-3p, hsa-miR-6884-5p, hsa-miR-6886-3p, hsa-miR-6889-5p, hsa-miR-6890-3p, hsa-miR-6893-5p, hsa-miR-6895-3p, hsa-miR-7-5p, hsa-miR-7106-5p, hsa-miR-7107-5p, hsa-miR-7110-3p, hsa-miR-7151-3p, hsa-miR-7152-5p, hsa-miR-7154-5p, hsa-miR-7156-3p, hsa-miR-7157-5p, hsa-miR-7160-5p, hsa-miR-7162-3p, hsa-miR-744-3p,
hsa-miR-760, hsa-miR-761, hsa-miR-762, hsa-miR-764, hsa-miR-767-5p, hsa-miR-769-3p, hsa-miR-769-5p, hsa-miR-7846-3p, hsa-miR-7851-3p, hsa-miR-7856-5p, hsa-miR-7977, hsa-miR-8054, hsa-miR-8060, hsa-miR-8062, hsa-miR-8081, hsa-miR-8082, hsa-miR-8089, hsa-miR-8485, hsa-miR-875-3p, hsa-miR-889-5p, hsa-miR-890, hsa-miR-9-5p, hsa-miR-922, hsa-miR-92a-3p, hsa-miR-93-5p,
hsa-miR-936, hsa-miR-937-5p, hsa-miR-940, hsa-miR-95-5p, hsa-miR-9500
